Organism: Homo sapiens
Source: Harmonizome
Protein domains predicted for gene products based on sequence similarity to known domain signatures

EPO, THPO (Erythropoietin/thrombopoeitin)
SLC28A1, SLC28A2, SLC28A3 (Concentrative nucleoside transporter, metazoan/bacterial)
PIGF (GPI biosynthesis protein Pig-F)
INTS13 (Cell cycle regulator Mat89Bb)
FAM169A (Soluble lamin-associated protein of 75kDa)
SPATA24 (Spermatogenesis-associated protein 24)
APC, APC2 (Adenomatous polyposis coli protein, cysteine-rich repeat)
TFAP2A (Transcription factor AP-2 alpha, N-terminal)
EPG5 (Ectopic P granules protein 5)
GJB5 (Gap junction beta-4 protein (Cx31.1))
IDH3A, IDH3B, IDH3G (Isocitrate dehydrogenase NAD-dependent)
MAP7, MAP7D1, MAP7D2, MAP7D3 (Microtubule-associated protein 7)
KCNJ3 (Potassium channel, inwardly rectifying, Kir3.1)
NR4A3 (Orphan nuclear receptor, NOR1 type)
PCIF1 (Phosphorylated CTD interacting factor 1, WW domain)
FAR1, FAR2 (Male sterility, NAD-binding)
BRI3 (Brain protein I3)
PDF (Peptide deformylase)
IDH1, IDH2, IDH3A, IDH3B, IDH3G (Isocitrate/isopropylmalate dehydrogenase, conserved site)
CCAR1, CCAR2 (DBC1/CARP1 catalytically inactive NUDIX hydrolase domain)
NAIF1 (Nuclear apoptosis-inducing factor 1)
PHOSPHO1, PHOSPHO2 (Phosphatase PHOSPHO-type)
VPS72 (YL1 nuclear)
DCP2 (mRNA decapping protein 2, Box A)
PITRM1 (Peptidase M16C associated)
TPP2 (Peptidase S8A, tripeptidyl peptidase II)
HDHD2, LHPP (HAD-superfamily hydrolase, subfamily IIA, hypothetical 2)
OAF (Out at first protein)
EGF (Pro-epidermal growth factor)
CYC1 (Cytochrome c1)

Collection: InterPro Predicted Protein Domain Annotations
